Organism: Mus musculus
Source: MSigDB 2026.2.Mm, GO biological process

Members (18):
Fastkd3, Ddx3x, C1qbp, Rpusd3, Mettl8, Fastkd2, Rpusd4, Trmt10c, Nfat5, Rmnd1, Coa3, Uqcc2, Mpv17l2, Taco1, Trub2, Slc6a6, Cdk5rap1, Ngrn

Set: GOBP_POSITIVE_REGULATION_OF_MITOCHONDRIAL_TRANSLATION
positive regulation of mitochondrial translation
Exact source: GO:0070131
